Set: MP_ABNORMAL_NEURAL_FOLD_MORPHOLOGY
Species: Mus musculus
Database: MSigDB 2026.2.Mm, Mammalian Phenotype Ontology
Description: any structural anomaly of the elevated margins of the neural groove
Exact source: MP:0011256

Members (49):
Pkn2 Bcl10 Axin1 Vcl Zic2 Pabir1 Ssbp3 Ambra1 Nodal Hectd1 Por Gcsh T Gpr161 Otx2 Efna5 Pdpk1 Tcof1 Csnk2a1 Apc Pax3 Disp1 Cnbp Afdn Gatad2a
Luzp1 Stk11 Lmo4 Tfap2a Cited2 Mesp1 Tmem67 Ovol2 Smarcc1 Csk Hif1a Rtel1 Cripto Fgfr1 Tcf7l1 Jarid2 Mixl1 Plpp3 Smo Foxh1 Fgf8 Grhl2 Poglut1 Rad9a
